regulation of mammary gland epithelial cell proliferation (GO:0033599)
Mus musculus, miEAA, GO Annotations indirect mature

microRNAs (5):
- mmu-miR-23a-3p
- mmu-miR-27a-3p
- mmu-miR-301b-3p
- mmu-miR-362-5p
- mmu-miR-467a-5p
